BBSome
Xenopus tropicalis, Gene Ontology annotations

A ciliary protein complex involved in cilium biogenesis. It consists of at least seven Bardet-Biedl syndrome (BBS) proteins and BBIP10. It moves in association with IFT trains through cilia (likely as an IFT-A/B adaptor or cargo), and is required for the integrity of IFT-A and IFT-B.

Identifier: GO:0034464
Synonyms: Bardet-Biedl syndrome complex
Parent terms: is a protein-containing complex; part of cilium
Aspect: cellular component
Evidence codes: IBA biological aspect of ancestor; IEA electronic annotation

Genes annotated directly: part of, IEA; IBA (6):
- bbs7 (Bardet-Biedl syndrome 7)
- bbs2 (Bardet-Biedl syndrome 2)
- bbs5 (Bardet-Biedl syndrome 5)
- bbs9 (Bardet-Biedl syndrome 9)
- bbs1 (Bardet-Biedl syndrome 1)
- ttc8 (tetratricopeptide repeat domain 8)
